phosphatidylinositol-3,5-bisphosphate 3-phosphatase activity
Arabidopsis thaliana, Gene Ontology annotations

Catalysis of the reaction: 1-phosphatidyl-1D-myo-inositol 3,5-bisphosphate + H2O = 1-phosphatidyl-1D-myo-inositol 5-phosphate + phosphate + 2 H+.

Identifier: GO:0052629
Parent terms: is a phosphatidylinositol-3,5-bisphosphate phosphatase activity
Aspect: molecular function
Evidence codes: IDA direct assay; IEA electronic annotation

Genes annotated directly (2):
- MTM2 (Myotubularin-like phosphatases II superfamily): enables, IDA PMID:22324391; IEA
- MTM1: enables, IDA PMID:19901554; IDA PMID:22324391; IEA
